Organism: Homo sapiens
Source: DisGeNET, all sources
Class: Disease or Syndrome

Score below 0.1, mostly text-mined (6):
- CD69 (CD69 molecule)
- HSPG2 (heparan sulfate proteoglycan 2)
- IL2 (interleukin 2)
- IL4 (interleukin 4)
- PGR (progesterone receptor)
- TNF (tumor necrosis factor)

Disease: viral hepatitis E infection
UMLS: C2063407
